Organism: Rattus norvegicus
Source: Rat Genome Database disease ontology annotations
Evidence codes: IEP expression pattern; ISO sequence orthology

Genes annotated directly (18):
- Slc4a1 (solute carrier family 4 member 1 (Diego blood group)): ISO from ClinVar PMID:25741868
- Slc34a3 (solute carrier family 34 member 3): ISO from ClinVar PMID:16199547
- Clcn5 (Cl-/H+ antiporter 5): ISO from ClinVar PMID:22876375
- Cldn16 (claudin 16): ISO from ClinVar PMID:10878661
- Vdr (vitamin D receptor): IEP PMID:19929616
- Xdh (xanthine dehydrogenase): ISO from ClinVar PMID:25741868
- Slc20a2 (solute carrier family 20 member 2): ISO from ClinVar PMID:23334463
- Casr (calcium-sensing receptor): IEP PMID:22137721; ISO PMID:20602573 | susceptibility, ISO PMID:12239240
- Alpl (alkaline phosphatase, biomineralization associated): ISO from ClinVar PMID:25741868
- Pomc (proopiomelanocortin): ISO from CTD PMID:1324751
- Gatm (glycine amidinotransferase): ISO from ClinVar PMID:25741868
- Cyp24a1 (cytochrome P450, family 24, subfamily a, polypeptide 1): ISO from CTD PMID:22337913
- Afg3l2 (AFG3 like matrix AAA peptidase subunit 2): ISO from ClinVar PMID:20725928
- Pth (parathyroid hormone): ISO from CTD PMID:17164314
- Ocrl (OCRL, inositol polyphosphate-5-phosphatase): ISO from ClinVar PMID:25741868
- Tmem208 (transmembrane protein 208): ISO from ClinVar PMID:25741868
- Trpv5 (transient receptor potential cation channel, subfamily V, member 5): ISO from ClinVar
- Slc34a1 (solute carrier family 34 member 1): ISO from ClinVar PMID:17576681; ISO PMID:21784483; ISO from CTD PMID:9560283

Shown not to apply (1):
- Casr : no association, ISO PMID:19887834

Further genes annotated to more specific terms (2):
Kl, Adcy10

Disease: Hypercalciuria
Excretion of abnormally high level of CALCIUM in the URINE, greater than 4 mg/kg/day.
Identifier: DOID:9001738
Parent terms: is a calcium metabolism disease; is a Urological Manifestations
Child terms with annotated genes: hereditary hypophosphatemic rickets with hypercalciuria (3); autosomal dominant hypocalcemia 1 (1); low molecular weight proteinuria with hypercalciuric nephrocalcinosis (1); Hypercalciuria, Childhood Idiopathic (1); Hypercalciuria, Absorptive, 2 (1)
